Phenotype: decreased histone H3-K9Me binding
Species: Schizosaccharomyces pombe
Database: PomBase single-locus phenotype annotations
Description: A molecular function phenotype in which occurrence of histone H3-KMe binding by a gene product (usually a protein) in a mutant is decreased. The affected gene product may be encoded by the mutated gene, or by a different gene.
Identifier: FYPO:0008195
Parent terms: is a decreased histone H3 binding

Genes whose perturbation gives this phenotype (2):
- chp1 (heterochromatin (HP1) family chromodomain protein Chp1): chp1-N59A (amino_acid_mutation, Not assayed or wild type, Other) PMID:19362535; chp1-E23V,V24M (amino_acid_mutation, Not assayed or wild type, Other) PMID:19362535; chp1-E23V (amino_acid_mutation, Not assayed or wild type, Other) PMID:19362535; 3 more
- clr4 (histone lysine H3-K9 methyltransferase (Suv39) Clr4): clr4-W31G (amino_acid_mutation, Not assayed or wild type, Other) PMID:18345014; clr4-W41G (amino_acid_mutation, Not assayed or wild type, Other) PMID:18345014
